Relations of Homo sapiens CYP2J2 in MSigDB transcription factor motif sets, through Pathway Commons

CYP2J2 has its expression controlled by FOXA2.